Organism: Homo sapiens
Source: DisGeNET, all sources
Class: Disease or Syndrome

Score 0.3 or more (10):
- ACVRL1 (activin A receptor like type 1)
- BMPR2 (bone morphogenetic protein receptor type 2)
- CAV1 (caveolin 1)
- KCNK3 (potassium two pore domain channel subfamily K member 3)
- EIF2AK4 (eukaryotic translation initiation factor 2 alpha kinase 4)
- SMAD9 (SMAD family member 9)
- TBX4 (T-box transcription factor 4)
- SMAD4 (SMAD family member 4)
- EPAS1 (endothelial PAS domain protein 1)
- VHL (von Hippel-Lindau tumor suppressor)

Score 0.1 to 0.3 (107):
PPARG, GDF2, ENG, NOTCH1, CCN2, HLA-B, HLA-DRB1, JAK2, CHST3, ABCA3, ACTA2, ATP5F1A, CACNA1D, SCARB2, CLCN7, CCR6, COL1A1, COL1A2, EDN1, FGFR1, FOXF1, FLNA, FOS, SLC37A4, GBA1,
GJA1, GJB2, HBB, HLA-DPA1, HSPG2, IDUA, RBPJ, IL12B, IRF5, KRAS, KRT8, KRT18, LAMA2, LAMB2, LIFR, LIPA, MGP, MPL, MT-CO1, MT-CO2, MT-CO3, MT-ND1, MT-ND4, MT-ND5, MT-ND6,
MT-TF, MT-TH, MT-TL1, MT-TQ, MT-TS1, MT-TS2, MT-TW, NFIX, PIGA, PMS2, RPL5, SFTPB, SFTPC, STAT1, MLX, TERT, THPO, NKX2-1, TTN, UBE2A, ALMS1, COLQ, IKBKG, TNFSF11, BANF1,
COG1, FIG4, MED12, TCIRG1, AGPAT2, SPECC1L, PIGN, PDSS1, BSCL2, NFU1, SNX10, SLC25A24, PAM16, LIPT1, DLL4, HYDIN, SARS2, PHIP, VAC14, ARHGAP31, DOCK6, NOD2, IFIH1, PPCS, KIAA0319L,
G6PC3, CAVIN1, EOGT, DIPK1A, MUC5B, SFTPA2, TTN-AS1

Score below 0.1, mostly text-mined (296):
PAH, PDE5A, HIF1A, SLPI, VEGFA, LGALS3, APLNR, DECR1, EDNRA, FOXM1, HGF, IL6, PTGIR, PTGIS, TNF, APLN, GDF15, NOX4, KCNA5, NOS3, PIK3CA, PIK3CB, PIK3CD, PIK3CG, TPT1,
ACE2, COPD, MIR424, AGER, AGT, AGTR1, ALB, CRMP1, CTNNB1, EPHB2, FOSL2, MTOR, MCAM, NR3C2, NOTCH3, PIM1, MAPK1, MOK, CCL5, CCL21, SELP, SOD2, SPP1, TGFBR2, TRPC6,
UTRN, DENR, SPHK1, KLF4, LONP1, ADIPOQ, COX5A, DNM1L, SIRT1, DAPK2, CLIC4, NOX1, SETD2, TMEM70, CHDH, SESN2, MIR140, MIR145, MIR204, MIR221, MIR223, MIR27B, SERPINA3, ASIC1, ACTB,
ACTG1, ACTG2, ADRB2, ALDH2, ANGPT1, APRT, ATM, BGLAP, CEACAM1, BID, BMPR1A, KLF5, CAPN1, CAPN2, CASR, RUNX2, ENTPD1, CD40LG, CD47, CES1, CFTR, CHEK1, CHI3L1, CCR5, CCR7,
COX8A, CPB2, CPOX, CPT1A, CPT2, CTSS, CYBB, CYP1B1, CYP2B6, EFNA1, EGR1, ELANE, ELAVL1, ELK1, ERN1, ESR1, EYA3, EZH2, FGF7, FOXO1, FLI1, FLT4, GATA6, GRIN2B, GZMB,
HMGB1, NR4A1, HP, HSP90AA1, HTR2B, TNC, ICAM1, IFNB1, CCN1, IL2, IL6R, IL10, IL18, ITPR2, KDR, LEP, LGALS1, LRP1, SMAD3, MAP3K5, MFAP1, MIF, MME, MMP1, MMP9,
MPO, MUC1, MUC6, NEDD9, NFATC2, NFATC3, NFE2L2, NOS2, NPPC, TNFRSF11B, P2RX1, P2RX7, PDK4, PFKFB3, PIK3C3, PLG, PLK1, POU5F1, PPIA, PTPA, PRKAA1, PRKAA2, PRKAB1, PRKCA, MAPK3,
PTBP1, PTEN, PTGS2, PTPN11, PXN, ROCK1, SAFB, CCL2, SELENOP, ITSN1, SKIL, SLC6A4, SLC16A1, SNRPD1, SOD3, SORL1, SRC, ABCC8, TAGLN, MAP3K7, TGFB1, TGFBR1, THBD, THBS1, TIMP1,
TP53, TPH1, TRPC1, TWIST1, TYRP1, SUMO1, VCAM1, VIP, NSD2, WNT5A, XBP1, CXCR4, AXIN2, BRAP, DYNLL1, KL, FHL5, TBPL1, MFN2, DLEC1, HDAC6, NAMPT, GDF11, DLC1, RACK1,
CXCL13, POSTN, NES, PPARGC1A, METAP2, ADAMTS8, ACOT7, SBNO2, SIRT3, KCNH4, TRAM1, BRD4, MMACHC, BMP10, MCAT, CPS1-IT1, DUOX2, TMED7, LEF1, DUOX1, MIEF1, TRPM7, TUG1, SBNO1, KIRREL1,
RNPC3, CHPT1, SMURF1, JPH2, STIM2, RNF213, TRPV4, SOX17, MCPH1, ASRGL1, COL18A1, SETD3, PLCD4, ADO, ATOH8, UCN2, MCU, NLRP3, KCNH8, SERPINA12, CHST13, PAXIP1-DT, ACTBL2, TICAM2, MALAT1,
MIRLET7B, MIR125A, MIR143, MIR150, MIR191, MIR193A, MIR195, MIR206, MIR21, MIR222, MIR27A, POTEKP, MIR429, MIR503, MIR455, POTEM, POU5F1P3, POU5F1P4, HOTAIR, TMED7-TICAM2, MIR222HG

Disease: Pulmonary arterial hypertension
UMLS: C2973725
